Organism: Homo sapiens
Source: DisGeNET, all sources
Class: Disease or Syndrome

Score 0.1 to 0.3 (105):
ATXN3, PMP22, MFN2, SPART, ZFYVE26, ABCA1, AGL, ANG, ATP7A, KIF1A, CHAT, COL13A1, DCTN1, DNM2, TYMP, EGR2, B4GALNT1, GARS1, GJB1, HSPB1, IGHMBP2, LMNA, MME, MPV17, MPZ,
MRE11, MYO9A, NDUFA9, NEFL, POLG, PRPS1, ATXN1, ATXN2, SDHA, SDHB, SDHD, SLC18A3, SLC25A1, SNAP25, SOX10, SPAST, VAMP1, TBCE, TIA1, VCP, RAB7A, GAN, DYSF, YARS1, MTMR2,
MYOT, LITAF, GNE, STUB1, SIGMAR1, NDRG1, FBLN5, KIF1C, PNPLA6, AFG3L2, CHP1, CCT5, SETX, KIF1B, ABHD12, ZBTB20, SACS, HSPB8, BSCL2, LRP12, DCAF8, ATL1, GDAP1, APTX, MSTO1,
VPS13D, ATAD3A, TDP1, ZC4H2, JPH1, PLEKHG5, ALS2, GBA2, PRX, SPTBN4, TRPV4, SLC5A7, KLC2, REEP1, COA7, SH3TC2, MYH14, SPG11, COASY, SBF2, MED25, C19orf12, LRSAM1, ADSS1, SYT2,
IBA57, ANO5, DOK7, AGRN, SDHAF1

Score below 0.1, mostly text-mined (1):
- SOD1 (superoxide dismutase 1)

Disease: Distal amyotrophy
UMLS: C1848736
